Organism: Homo sapiens
Source: miEAA, GO Annotations indirect mature

microRNAs (17):
- hsa-miR-192-5p
- hsa-miR-215-5p
- hsa-miR-26b-5p
- hsa-miR-3190-5p
- hsa-miR-335-5p
- hsa-miR-3675-3p
- hsa-miR-3926
- hsa-miR-4433a-3p
- hsa-miR-4470
- hsa-miR-4684-5p
- hsa-miR-4768-3p
- hsa-miR-4786-5p
- hsa-miR-548as-3p
- hsa-miR-548s
- hsa-miR-6771-3p
- hsa-miR-6849-3p
- hsa-miR-942-3p

microRNA set: transsulfuration (GO:0019346)
